microRNA set: RPL36A-HNRNPH2
Species: Homo sapiens
Database: miEAA, miRTarBase mature

microRNAs (11):
- hsa-miR-302d-5p
- hsa-miR-6889-3p
- hsa-miR-1914-5p
- hsa-miR-18b-3p
- hsa-miR-26a-2-3p
- hsa-miR-302b-5p
- hsa-miR-26a-1-3p
- hsa-miR-3124-3p
- hsa-miR-3157-3p
- hsa-miR-502-5p
- hsa-miR-581
